Organism: Homo sapiens
Source: DisGeNET, all sources
Class: Neoplastic Process

Score below 0.1, mostly text-mined (8):
- ARR3 (arrestin 3)
- CASR (calcium sensing receptor)
- CXADR (CXADR cell adhesion molecule)
- PRKAR1A (protein kinase cAMP-dependent type I regulatory subunit alpha)
- SPG7 (SPG7 matrix AAA peptidase subunit, paraplegin)
- NR1I3 (nuclear receptor subfamily 1 group I member 3)
- TRIM13 (tripartite motif containing 13)
- CXADRP1 (CXADR pseudogene 1)

Disease: Acute lymphoblastic leukemia recurrent
UMLS: C1504525
